Organism: Homo sapiens
Source: Enrichr library Reactome 2022
Set type: genes taking part in a curated pathway
Resource: https://reactome.org/download-data

Genes (29):
- GNG12 (G protein subunit gamma 12)
- GRIK4 (glutamate ionotropic receptor kainate type subunit 4)
- GNGT2 (G protein subunit gamma transducin 2)
- GRIK5 (glutamate ionotropic receptor kainate type subunit 5)
- GNG11 (G protein subunit gamma 11)
- GNB5 (G protein subunit beta 5)
- MPP3 (MAGUK p55 scaffold protein 3)
- LLGL1 (LLGL scribble cell polarity complex component 1)
- DLG1 (discs large MAGUK scaffold protein 1)
- GNG8 (G protein subunit gamma 8)
- PLCB2 (phospholipase C beta 2)
- GNB4 (G protein subunit beta 4)
- CALM1 (calmodulin 1)
- GNGT1 (G protein subunit gamma transducin 1)
- GRIK1 (glutamate ionotropic receptor kainate type subunit 1)
- GNG10 (G protein subunit gamma 10)
- GNB3 (G protein subunit beta 3)
- NCALD (neurocalcin delta)
- PLCB1 (phospholipase C beta 1)
- GNG3 (G protein subunit gamma 3)
- GNG5 (G protein subunit gamma 5)
- GNG13 (G protein subunit gamma 13)
- GNB2 (G protein subunit beta 2)
- GNG2 (G protein subunit gamma 2)
- GNB1 (G protein subunit beta 1)
- GNG7 (G protein subunit gamma 7)
- GNG4 (G protein subunit gamma 4)
- PLCB3 (phospholipase C beta 3)
- GRIK3 (glutamate ionotropic receptor kainate type subunit 3)

Gene set: Activation Of Kainate Receptors Upon Glutamate Binding R-HSA-451326
